Organism: Xenopus laevis
Source: Gene Ontology annotations
Aspect: molecular function
Evidence codes: ISS sequence or structural similarity

Genes annotated directly (1):
- rag2.S (recombination activating gene 2 S homeolog): enables, ISS

GO term: histone H3K4me3 reader activity
A histone reader that recognizes a histone H3 trimethylated at lysine 4.
Identifier: GO:0140002
Parent terms: is a histone H3 reader activity
